# N-(4-NITROPHENYL)ANTHRANILIC ACID

Organism: Homo sapiens
Source: DGIdb

Targets (6):
- BRCA1 (BRCA1 DNA repair associated): DTC
- FGF22 (fibroblast growth factor 22): DTC
- IDE (insulin degrading enzyme): DTC
- MAPT (microtubule associated protein tau): DTC
- SMN1 (survival of motor neuron 1, telomeric): DTC
- SMN2 (survival of motor neuron 2, centromeric): DTC
